Gene list: N-(N-(3,5-difluorophenacetyl)alanyl)phenylglycine tert-butyl ester
Species: Homo sapiens
Database: Harmonizome dataset CTD Gene-Chemical Interactions
Link: http://ctdbase.org/detail.go?type=chem&acc=C419410
Set type: chemical
Association: gene-chemical associations by manual literature curation
Measurement: association by literature curation

Genes (22):
- BAX (BCL2 associated X, apoptosis regulator)
- BCL2 (BCL2 apoptosis regulator)
- BMP6 (bone morphogenetic protein 6)
- CASP3 (caspase 3)
- CDH1 (cadherin 1)
- CDH2 (cadherin 2)
- FLT1 (fms related receptor tyrosine kinase 1)
- HES1 (hes family bHLH transcription factor 1)
- HMGB1 (high mobility group box 1)
- IL1B (interleukin 1 beta)
- IL6 (interleukin 6)
- IVL (involucrin)
- JAG1 (jagged canonical Notch ligand 1)
- KRT10 (keratin 10)
- MYD88 (MYD88 innate immune signal transduction adaptor)
- NOS2 (nitric oxide synthase 2)
- NOTCH1 (notch receptor 1)
- NOTCH2 (notch receptor 2)
- RELA (RELA proto-oncogene, NF-kB subunit)
- TNF (tumor necrosis factor)
- TRAF6 (TNF receptor associated factor 6)
- VEGFA (vascular endothelial growth factor A)
